# GO0021766 hippocampus development

Organism: Rattus norvegicus
Source: miEAA, miRWalk GO mature

microRNAs (7):
rno-miR-132-3p, rno-miR-192-5p, rno-miR-200a-3p, rno-miR-200b-3p, rno-miR-200c-3p, rno-miR-215, rno-miR-429
